# somatic diversification of immunoglobulins involved in immune response (GO:0002208)

Organism: Homo sapiens
Source: miEAA, GO Annotations indirect mature

microRNAs (28):
- hsa-miR-1229-3p
- hsa-miR-124-3p
- hsa-miR-133a-5p
- hsa-miR-138-5p
- hsa-miR-187-3p
- hsa-miR-187-5p
- hsa-miR-221-3p
- hsa-miR-222-3p
- hsa-miR-222-5p
- hsa-miR-320a-3p
- hsa-miR-320b
- hsa-miR-320c
- hsa-miR-320d
- hsa-miR-3925-5p
- hsa-miR-4429
- hsa-miR-4490
- hsa-miR-4666a-5p
- hsa-miR-4773
- hsa-miR-5089-3p
- hsa-miR-545-5p
- hsa-miR-548v
- hsa-miR-5700
- hsa-miR-586
- hsa-miR-6131
- hsa-miR-6758-3p
- hsa-miR-802
- hsa-miR-9-3p
- hsa-miR-95-5p
